# arteriosclerosis

Organism: Mus musculus
Source: Rat Genome Database disease ontology annotations
Further genes annotated only to more specific terms: 681
Evidence codes: IAGP association of genotype and phenotype; IDA direct assay; IEP expression pattern; IMP mutant phenotype; ISO sequence orthology

An artery disease that is characterized by a thickening and hardening of arterial walls in the arteries.

Genes annotated directly (108):
- Tnfrsf14 (tumor necrosis factor receptor superfamily, member 14 (herpesvirus entry mediator)): ISO PMID:11742877
- Acat1 (acetyl-Coenzyme A acetyltransferase 1): ISO PMID:15961705
- Abcg8 (ATP binding cassette subfamily G member 8): susceptibility, ISO PMID:11099417
- Npy (neuropeptide Y): ISO PMID:11689216
- Il1b (interleukin 1 beta): ISO PMID:17132885; ISO PMID:17189873 | susceptibility, ISO PMID:17213232
- Icam1 (intercellular adhesion molecule 1): ISO from CTD PMID:28569748
- Acat2 (acetyl-Coenzyme A acetyltransferase 2): IMP PMID:16675724
- Mgp (matrix Gla protein): ISO PMID:8200973
- Tnfrsf1a (tumor necrosis factor receptor superfamily, member 1a): susceptibility, IAGP PMID:17442899
- Alox5 (arachidonate 5-lipoxygenase): ISO PMID:14702425; ISO from GAD PMID:15118671
- Apob (apolipoprotein B): ISO PMID:19260948
- Pappa (pregnancy-associated plasma protein A): IEP PMID:17510462; ISO PMID:16614002
- Mmp9 (matrix metallopeptidase 9): ISO PMID:15823277; ISO PMID:16317521
- Fasl (Fas ligand): ISO PMID:14739407
- Msr1 (macrophage scavenger receptor 1): IAGP PMID:9069289; IDA PMID:15567863; ISO PMID:14664792
- Fbln5 (fibulin 5): IEP PMID:10428823
- Mmp2 (matrix metallopeptidase 2): ISO PMID:12526080
- Tbxas1 (thromboxane A synthase 1, platelet): ISO PMID:11331452
- Met (met proto-oncogene, receptor tyrosine kinase): ISO PMID:17405187
- Ifngr1 (interferon gamma receptor 1): ISO PMID:20655098
- Aif1 (allograft inflammatory factor 1): IDA PMID:18204784
- Ptger4 (prostaglandin E receptor 4 (subtype EP4)): ISO PMID:16020747
- Mmp12 (matrix metallopeptidase 12): IAGP PMID:16221765
- Pparg (peroxisome proliferator activated receptor gamma): treatment, ISO PMID:15967870
- Ptgs2 (prostaglandin-endoperoxide synthase 2): ISO PMID:16458279 | resistance, IAGP PMID:17643885
- Gsta4 (glutathione S-transferase, alpha 4): ISO from CTD PMID:15064094
- Itgb3 (integrin beta 3): IMP PMID:12746502
- Itga7 (integrin alpha 7): ISO PMID:14988073
- Mmp1a (matrix metallopeptidase 1a (interstitial collagenase)): ISO PMID:15621056
- Apoe (apolipoprotein E): ISO from CTD PMID:17118406
- Kdr (kinase insert domain protein receptor): ISO PMID:15665766; ISO PMID:16873710
- F7 (coagulation factor VII): severity, ISO PMID:9569183
- Nos3 (nitric oxide synthase 3, endothelial cell): ISO from CTD PMID:14736551
- Lox (lysyl oxidase): ISO PMID:24127
- Nfkbia (nuclear factor of kappa light polypeptide gene enhancer in B cells inhibitor, alpha): ISO from CTD PMID:28569748
- Chi3l1 (chitinase 3 like 1): ISO PMID:10073974
- Dusp1 (dual specificity phosphatase 1): IEP PMID:15242861
- Ccr5 (C-C motif chemokine receptor 5): IMP PMID:17138939
- Pla2g15 (phospholipase A2, group XV): IAGP PMID:15781238
- Ccl5 (C-C motif chemokine ligand 5): IEP PMID:19752857; IMP PMID:14656931; ISO PMID:16259780
- Lepr (leptin receptor): ISO PMID:11460888
- Rela (Rela proto-oncogene, NFKB subunit): ISO PMID:18637019
- Apoa1 (apolipoprotein A-I): ISO from GAD PMID:15118671 | treatment, ISO PMID:20639628
- P2ry12 (purinergic receptor P2Y, G-protein coupled 12): IMP PMID:19295309
- Cdh13 (cadherin 13): ISO PMID:11326751
- Lmna (lamin A): ISO PMID:16620292
- Gpx1 (glutathione peroxidase 1): IAGP PMID:17420349
- Ccl2 (C-C motif chemokine ligand 2): IEP PMID:18093596
- Lipg (lipase G, endothelial type): IAGP PMID:15304490
- Lrp1 (low density lipoprotein receptor-related protein 1): IAGP PMID:14739216 | susceptibility, IAGP PMID:17303763
- Senp1 (SUMO1/sentrin specific peptidase 1): ISO from CTD PMID:28569748
- Tlr4 (toll-like receptor 4): susceptibility, ISO PMID:16890863
- Ndufs6 (NADH:ubiquinone oxidoreductase core subunit S6): ISO PMID:16620292
- Tnfsf10 (tumor necrosis factor (ligand) superfamily, member 10): ISO PMID:17000905
- Nos1 (nitric oxide synthase 1, neuronal): IAGP PMID:16627802
- Nme2 (NME/NM23 nucleoside diphosphate kinase 2): ISO PMID:17272673
- Mmp1b (matrix metallopeptidase 1b (interstitial collagenase)): ISO PMID:15621056
- Npc1l1 (NPC1 like intracellular cholesterol transporter 1): IAGP PMID:17218600
- Itga2 (integrin alpha 2): susceptibility, ISO PMID:11978651
- Il10 (interleukin 10): IAGP PMID:12765335 | susceptibility, ISO PMID:16523426
- Ptgds (prostaglandin D2 synthase (brain)): susceptibility, IAGP PMID:15970590
- Tgfbr2 (transforming growth factor, beta receptor II): ISO PMID:16733295
- Pon1 (paraoxonase 1): ISO PMID:16627808
- Aldh3a1 (aldehyde dehydrogenase family 3, subfamily A1): ISO PMID:3949078
- Soat2 (sterol O-acyltransferase 2): susceptibility, IAGP PMID:17431188
- Lta (lymphotoxin A): IAGP PMID:11809756
- Hspd1 (heat shock protein 1 (chaperonin)): ISO PMID:17070529
- Hmox1 (heme oxygenase 1): IAGP PMID:12958201
- Tgfb1 (transforming growth factor, beta 1): ISO PMID:16733295
- Lcat (lecithin cholesterol acyltransferase): IAGP PMID:11809774 | susceptibility, ISO PMID:12673583
- Prdx6 (peroxiredoxin 6): IAGP PMID:15488866
- Furin (furin, paired basic amino acid cleaving enzyme): ISO PMID:15756593
- Apoh (apolipoprotein H): ISO PMID:6613192
- Alox5ap (arachidonate 5-lipoxygenase activating protein): IEP PMID:17379835; ISO PMID:18258817
- Il18bp (interleukin 18 binding protein): IMP PMID:11577031
- Esr1 (estrogen receptor 1 (alpha)): ISO PMID:17903303
- Cd36 (CD36 molecule): severity, ISO PMID:18723424
- Alpl (alkaline phosphatase, liver/bone/kidney): ISO PMID:17010978
- Vldlr (very low density lipoprotein receptor): IDA PMID:10985956
- Notch4 (notch 4): ISO PMID:18802018
- Mapk9 (mitogen-activated protein kinase 9): IAGP PMID:15567863
- Ltb4r1 (leukotriene B4 receptor 1): IAGP PMID:16043658
- Itga1 (integrin alpha 1): IAGP PMID:15976328
- Mif (macrophage migration inhibitory factor (glycosylation-inhibiting factor)): IDA PMID:17435771
- Kl (klotho): IMP PMID:9363890; ISO from CTD PMID:9363890
- Mmp13 (matrix metallopeptidase 13): IAGP PMID:16230484 | susceptibility, ISO PMID:12392760
- Vcam1 (vascular cell adhesion molecule 1): ISO from CTD PMID:28569748
- Mmp3 (matrix metallopeptidase 3): ISO PMID:15823277
- Nppc (natriuretic peptide type C): ISO PMID:8989116
- F13a1 (coagulation factor XIII, A1 subunit): ISO PMID:11941274
- Icos (inducible T cell co-stimulator): IMP PMID:17060381
- Il15 (interleukin 15): IEP PMID:11485899
- Atm (ataxia telangiectasia mutated): susceptibility, IMP PMID:15863839
- Hgf (hepatocyte growth factor): severity, ISO PMID:9350587
- Gata2 (GATA binding protein 2): ISO from CTD PMID:28569748
- Abcg5 (ATP binding cassette subfamily G member 5): susceptibility, ISO PMID:11099417
- Lipe (lipase E, hormone sensitive type): ISO PMID:10729384
- Map3k7 (mitogen-activated protein kinase kinase kinase 7): ameliorates, ISO PMID:35078016
- Il6st (interleukin 6 signal transducer): IAGP PMID:17664290 | susceptibility, ISO PMID:17664290
- Egr1 (early growth response 1): IEP PMID:21099169; IMP PMID:14670837; ISO PMID:10712437
- Hp (haptoglobin): IAGP PMID:17068284 | susceptibility, ISO PMID:8228210
- Igfbp3 (insulin-like growth factor binding protein 3): ISO PMID:15625284
- Igf1 (insulin-like growth factor 1): ISO PMID:15625284
- Cx3cr1 (C-X3-C motif chemokine receptor 1): IMP PMID:12600915
- Mmp14 (matrix metallopeptidase 14 (membrane-inserted)): IEP PMID:12526080
- B2m (beta-2 microglobulin): ISO PMID:16221094
- Akr1b1 (aldo-keto reductase family 1 member B): ISO PMID:16127462
- Ldlr (low density lipoprotein receptor): ISO PMID:12969990

Identifier: DOID:2349
Synonyms: arterioscleroses; ARTERIOSCLEROSIS DISORDER; arteriosclerotic vascular disease
Parent terms: is a artery disease; is a Arterial Occlusive Diseases
Child terms with annotated genes: Schimke immuno-osseous dysplasia (1); intracranial arteriosclerosis (67); arteriosclerotic cardiovascular disease (214); coronary artery disease (610); intermittent claudication (12); arteriosclerosis obliterans (2); arteriolosclerosis (1)
